Organism: Homo sapiens
Source: Enrichr library Rummagene transcription factors
Set type: gene sets mined from supplementary tables of open-access papers
Resource: https://rummagene.com/

Genes (220):
ASNS, CDKN2D, INAVA, XAF1, RUMY1, NUDT1, F12, CA5B, SHROOM3, E2F7, BLM, IFIT1B, GPR161, AZGP1, PRSS53, PPM1E, KRT32, AOX1, ARMCX3, S100A7P3, H1-2, CIBAR1, CERS4, CDH3, PPP2R5B,
DOCK8, HS3ST3B1, ZFP36L2, SLC52A3, QKI, ULBP1, ABCC4, PARP14, SLC22A5, TIMP2, BATF2, CFAP92, RAB6B, UBE2L6, H2BC5, PRDM6, VEGFB, MND1, HOXC6, MX1, PIK3IP1, TUBB2A, ADGRB2, PKMYT1, AGA,
FBXO17, GDF11, TRAF5, H1-10, REXO5, H2BC18, DDX60, ZNF467, GULP1, PCK2, ABCA1, ATAD2, HIVEP2, NYNRIN, SLIT2, ACADSB, IFIT3, FAM149A, RFX5, TRERF1, EHD3, TRIM34, MAGEA12, TMEM8B, MTCL1,
SGSM1, HCAR3, ADAM11, TIMP4, STON1-GTF2A1L, SCG2, TEDC1, REEP1, CRLF1, CHTF18, CDT1, PNRC1, FBXO5, LIN7A, SLC36A4, MX2, SHFL, OBSL1, CYFIP2, ITGA5, HCAR2, MAGEA10, HOXA10, NIBAN1, ULBP2,
ADGRE5, MXD1, ARHGAP33, TBC1D8B, PELI1, NDRG2, SLC43A1, FZD4, MAGEA2, CFAP251, ATP6V1B1, CRY2, RIPOR3, THRA, CYP2J2, SRM, S100A7A, IFIT2, HSPA2, PARP9, SLC16A6, HBEGF, EFNB2, DDIT3, ADM2,
ACOXL, RUMY4, CCNA1, ANKRD34B, XKRX, FBXO27, DCUN1D3, FERMT2, MAGEA8, TK1, ANKRD35, KISS1, CAMK1D, ULBP3, MARVELD1, STON1, SYCE2, S100A7, USP2, MAGEA11, ANKS6, SYT13, DTX3L, CEACAM19, CASP9,
GPR143, MAGEA3, HEYL, CYP2U1, IZUMO4, AURKB, H2AC20, MAGEA1, GKAP1, GLRA3, GNE, PARP10, CFL2, ADD3, NOX3, DTX4, RUMY3, SELENBP1, MORC4, NEBL, MAGEA9B, PRRT2, OAS1, SHISA9, FABP5P3,
EPHX2, UGT1A1, GJB3, OAS2, FN3K, PLEKHH2, PTRH1, H2AX, ZNF503, E2F1, CD44, AMIGO2, UBE2S, ZNF488, SLC68A1, KRT16, MOV10, NEK6, FN1, MAGEA2B, PRICKLE4, PSMC3IP, RIGI, ACSM3, SP6,
MAGEA9, TRIM21, PCDHA13, ADGRE2, LRRC3, ASB9, OASL, MFGE8, RHEBL1, HES2, FABP5, LCN2, RUMY2, MAGEA4, FAM78A, NFATC2, IFIT1, IRF2, MAGEA6, RAD51AP1

Set: PMC10197848-12885 2023 10795 MOESM5 ESM.xlsx-Sheet1-ESR2 Overexpressing MCF7 Cells ESR2
Study: PMC10197848
